B Cell Pancreas Mouse
Mus musculus, Enrichr library CellMarker 2024

Set type: marker genes of a cell type
Resource: http://bio-bigdata.hrbmu.edu.cn/CellMarker/

Genes (17):
- Cd27 (CD27 antigen)
- Cd79a (CD79A antigen (immunoglobulin-associated alpha))
- Cd83 (CD83 antigen)
- Cr2 (complement receptor 2)
- Cd19 (CD19 antigen)
- Stat1 (signal transducer and activator of transcription 1)
- Casp3 (caspase 3)
- Cd69 (CD69 antigen)
- Cxcr5 (C-X-C motif chemokine receptor 5)
- Cd79b (CD79B antigen)
- Tgfb1 (transforming growth factor, beta 1)
- Itgam (integrin alpha M)
- Pax5 (paired box 5)
- Cd5 (CD5 antigen)
- Ms4a1 (membrane-spanning 4-domains, subfamily A, member 1)
- Ppp1r9b (protein phosphatase 1, regulatory subunit 9B)
- Kit (Kit proto-oncogene receptor tyrosine kinase)
